Organism: Homo sapiens
Source: Enrichr library PFOCR Pathways 2023
Set type: genes read from a pathway figure of a published paper
Resource: https://pfocr.wikipathways.org/

Genes (21):
- ADM (adrenomedullin)
- AREG (amphiregulin)
- ATAD2 (ATPase family AAA domain containing 2)
- ATF3 (activating transcription factor 3)
- BEST3 (bestrophin 3)
- CXCL1 (C-X-C motif chemokine ligand 1)
- CXCL2 (C-X-C motif chemokine ligand 2)
- EREG (epiregulin)
- FADS2 (fatty acid desaturase 2)
- FAH (fumarylacetoacetate hydrolase)
- GBP1 (guanylate binding protein 1)
- HES1 (hes family bHLH transcription factor 1)
- HIVEP2 (HIVEP zinc finger 2)
- IDO1 (indoleamine 2,3-dioxygenase 1)
- IFITM1 (interferon induced transmembrane protein 1)
- ISG15 (ISG15 ubiquitin like modifier)
- LMO2 (LIM domain only 2)
- SPRY2 (sprouty RTK signaling antagonist 2)
- TNFSF10 (TNF superfamily member 10)
- TNFSF13 (TNF superfamily member 13)
- TRPS1 (transcriptional repressor GATA binding 1)

Set: PMC7999169 F6
Study: PMC7999169
